Organism: Homo sapiens
Source: miEAA, miRPathDB Reactome mature

microRNAs (13):
hsa-miR-1233-5p hsa-miR-125a-5p hsa-miR-19a-3p hsa-miR-200a-3p hsa-miR-21-5p hsa-miR-34a-5p hsa-miR-4795-5p hsa-miR-5003-5p hsa-miR-504-5p hsa-miR-6731-5p hsa-miR-6778-5p hsa-miR-8085 hsa-miR-92a-1-5p

microRNA set: TP53 Regulates Transcription of Death Receptors and Ligands
